Organism: Homo sapiens
Source: Harmonizome dataset GeneSigDB Published Gene Signatures
Set type: PubMedID
Association: gene-PubMedID associations by PubMedID of publication reporting gene signature
Measurement: association by data aggregation

Genes (140):
ACAN, ACAP3, ACBD4, ACIN1, ACOT4, ACP2, ADISSP, ADSS2, ANO9, AP4S1, ASIC1, ASTN2, ATP2A3, AVPR1B, BASP1, BBLN, BBOF1, BSG, C19orf53, CAPSL, CCL19, CD6, CDC42EP1, CDK19, CFC1,
CHN2, CLCN7, CLEC10A, CLIP3, CLOCK, CLPTM1, COL18A1, COL1A1, COPE, CRACR2B, CRADD, CREBBP, CRHBP, CYP26A1, DENND5A, DKK2, EFHC1, ELAPOR2, ELMO1, ETNK2, EVI5L, FAT3, G6PC3, GNLY, GRB10,
HECTD3, HERC5, HIP1, HOXC11, HSF4, IFT27, IGFBP2, INO80E, INTS1, IRF4, IRF7, KCNJ3, KLK5, LMO1, LOXL2, LRP1, LRP6, LSM7, LTBP4, LY9, MAGI2, MIIP, MMP14, MMP2, MOV10L1,
MPG, MT1E, MT1X, MT2A, MTF2, MYCN, MYL11, MYPN, NACC1, NAT14, NLGN2, PACS1, PCDH1, PEMT, PHLDA3, PIN1, PITX1, PLA2G6, PSD, RAB40C, RABGGTA, REEP6, RNASE6, RND2, RPS6KA2,
SCFD2, SCN1B, SDS, SERPINA3, SHISA4, SLAMF7, SLC22A8, SLC35G6, SLC39A8, SLC49A4, SPAG6, SPOPL, ST3GAL3, STRN4, SYT2, TBC1D10B, TCIRG1, THAP7, TIMM17B, TMOD4, TMSB10, TNNI3, TNNI3K, TOP3B, TOR3A,
TP53I13, TRAF6, TRAPPC6A, TRPM4, TYSND1, UBTD1, USP15, WDTC1, WIF1, XIRP1, ZBTB4, ZCCHC2, ZNF37A, ZNF385A, ZSCAN16

Set: 11906190-Table2a-1
Study: PMID:11906190
Link: http://genesigdb.org/genesigdb/signaturedetail.jsp?signatureId=11906190-Table2a-1
